Organism: Canis lupus familiaris
Source: Gene Ontology annotations
Aspect: biological process
Evidence codes: IEA electronic annotation

Genes annotated directly (1):
- PRICKLE1 (prickle planar cell polarity protein 1): involved in, IEA

GO term: polarized secretion of basement membrane proteins in epithelium
The basement membrane constituent secretion in which there is a restriction or targeting of basement membrane proteins for controlled release on the basal side of polarized epithelium.
Identifier: GO:0061865
Parent terms: is a basement membrane constituent secretion
